# detection of lipopolysaccharide

Organism: Xenopus laevis
Source: Gene Ontology annotations
Aspect: biological process
Evidence codes: ISS sequence or structural similarity

The series of events in which a lipopolysaccharide stimulus is received by a cell and converted into a molecular signal. Lipopolysaccharide is a major component of the cell wall of gram-negative bacteria.

Genes annotated directly (1):
- nr4a1.L (nuclear receptor subfamily 4 group A member 1 L homeolog): acts upstream of or within, ISS

Identifier: GO:0032497
Synonyms: detection of LPS
Parent terms: is a detection of molecule of bacterial origin; is a response to lipopolysaccharide
